# 24S-hydroxycholesterol 7-alpha-hydroxylase activity

Organism: Canis lupus familiaris
Source: Gene Ontology annotations
Aspect: molecular function
Evidence codes: IEA electronic annotation

Catalysis of the reaction: (24S)-hydroxycholesterol + O2 + reduced [NADPH-hemoprotein reductase] = (24S)-7alpha-dihydroxycholesterol + H+ + H2O + oxidized [NADPH-hemoprotein reductase].

Genes annotated directly (1):
- CYP39A1 (cytochrome P450 family 39 subfamily A member 1): enables, IEA

Identifier: GO:0033782
Parent terms: is a steroid 7-alpha-hydroxylase activity; is a oxidoreductase activity, acting on paired donors, with incorporation or reduction of molecular oxygen, reduced flavin or flavoprotein as one donor, and incorporation of one atom of oxygen
